Organism: Homo sapiens
Source: Harmonizome dataset GeneRIF Biological Term Annotations
Set type: biological term
Association: gene-biological term associations from literature-supported statements describing functions of genes
Measurement: association by literature curation

Genes (122):
- ADRB1 (adrenoceptor beta 1)
- ADRB3 (adrenoceptor beta 3)
- AGTR1 (angiotensin II receptor type 1)
- AGTR2 (angiotensin II receptor type 2)
- AHNAK (AHNAK nucleoprotein)
- AMER2 (APC membrane recruitment protein 2)
- ANLN (anillin, actin binding protein)
- ANTXR1 (ANTXR cell adhesion molecule 1)
- APOO (apolipoprotein O)
- ARHGEF2 (Rho/Rac guanine nucleotide exchange factor 2)
- ATP2A2 (ATPase sarcoplasmic/endoplasmic reticulum Ca2+ transporting 2)
- BCAR1 (BCAR1 scaffold protein, Cas family member)
- BIN1 (bridging integrator 1)
- BMP4 (bone morphogenetic protein 4)
- BRAF (B-Raf proto-oncogene, serine/threonine kinase)
- CAMK2D (calcium/calmodulin dependent protein kinase II delta)
- CASR (calcium sensing receptor)
- CAV1 (caveolin 1)
- CBS (cystathionine beta-synthase)
- CCT7 (chaperonin containing TCP1 subunit 7)
- CDH2 (cadherin 2)
- CDH5 (cadherin 5)
- CHRNA3 (cholinergic receptor nicotinic alpha 3 subunit)
- CHRNB4 (cholinergic receptor nicotinic beta 4 subunit)
- CRCP (CGRP receptor component)
- CRH (corticotropin releasing hormone)
- CRHR2 (corticotropin releasing hormone receptor 2)
- CTH (cystathionine gamma-lyase)
- CYBA (cytochrome b-245 alpha chain)
- EDN1 (endothelin 1)
- FLNA (filamin A)
- FN1 (fibronectin 1)
- GJA1 (gap junction protein alpha 1)
- GPER1 (G protein-coupled estrogen receptor 1)
- GRIN1 (glutamate ionotropic receptor NMDA type subunit 1)
- GRP (gastrin releasing peptide)
- GRPR (gastrin releasing peptide receptor)
- IAPP (islet amyloid polypeptide)
- IGF1 (insulin like growth factor 1)
- IGF2 (insulin like growth factor 2)
- IGFBP6 (insulin like growth factor binding protein 6)
- IL13 (interleukin 13)
- IQGAP1 (IQ motif containing GTPase activating protein 1)
- ITGAV (integrin subunit alpha V)
- ITGB1 (integrin subunit beta 1)
- ITGB3 (integrin subunit beta 3)
- JAK1 (Janus kinase 1)
- JAM3 (junctional adhesion molecule 3)
- JPH2 (junctophilin 2)
- JUNB (JunB proto-oncogene, AP-1 transcription factor subunit)
- KCNJ11 (potassium inwardly rectifying channel subfamily J member 11)
- KCNJ8 (potassium inwardly rectifying channel subfamily J member 8)
- KCNN3 (potassium calcium-activated channel subfamily N member 3)
- KCNN4 (potassium calcium-activated channel subfamily N member 4)
- LMNA (lamin A/C)
- MIR1-1 (microRNA 1-1)
- MIR199A1 (microRNA 199a-1)
- MIR199A2 (microRNA 199a-2)
- MIR200B (microRNA 200b)
- MIR21 (microRNA 21)
- MIR214 (microRNA 214)
- MIR429 (microRNA 429)
- MYBPC3 (myosin binding protein C3)
- MYH2 (myosin heavy chain 2)
- MYH4 (myosin heavy chain 4)
- MYH9 (myosin heavy chain 9)
- MYL2 (myosin light chain 2)
- MYL3 (myosin light chain 3)
- MYOCD (myocardin)
- NCF1C (neutrophil cytosolic factor 1C (pseudogene))
- NOS3 (nitric oxide synthase 3)
- NPPB (natriuretic peptide B)
- NPY (neuropeptide Y)
- NTS (neurotensin)
- OXTR (oxytocin receptor)
- P2RX4 (purinergic receptor P2X 4)
- PAK1 (p21 (RAC1) activated kinase 1)
- PDE4D (phosphodiesterase 4D)
- PDE5A (phosphodiesterase 5A)
- PDGFB (platelet derived growth factor subunit B)
- PGR (progesterone receptor)
- PIK3CG (phosphatidylinositol-4,5-bisphosphate 3-kinase catalytic subunit gamma)
- PLAT (plasminogen activator, tissue type)
- PLAU (plasminogen activator, urokinase)
- PLN (phospholamban)
- PPP1R12A (protein phosphatase 1 regulatory subunit 12A)
- PPP2R5A (protein phosphatase 2 regulatory subunit B'alpha)
- PRKAA1 (protein kinase AMP-activated catalytic subunit alpha 1)
- PRKCA (protein kinase C alpha)
- PRKCE (protein kinase C epsilon)
- PTGER1 (prostaglandin E receptor 1)
- PTGER3 (prostaglandin E receptor 3)
- PXN (paxillin)
- RHOA (ras homolog family member A)
- RHOD (ras homolog family member D)
- RHOJ (ras homolog family member J)
- RND3 (Rho family GTPase 3)
- ROCK1 (Rho associated coiled-coil containing protein kinase 1)
- ROCK2 (Rho associated coiled-coil containing protein kinase 2)
- RYR2 (ryanodine receptor 2)
- RYR3 (ryanodine receptor 3)
- S100A1 (S100 calcium binding protein A1)
- SDC3 (syndecan 3)
- SLC2A1 (solute carrier family 2 member 1)
- SMAD7 (SMAD family member 7)
- SPATA13 (spermatogenesis associated 13)
- SPP1 (secreted phosphoprotein 1)
- SRI (sorcin)
- TGFB1 (transforming growth factor beta 1)
- TNC (tenascin C)
- TNF (tumor necrosis factor)
- TNNI3 (troponin I3, cardiac type)
- TNNT2 (troponin T2, cardiac type)
- TRPM7 (transient receptor potential cation channel subfamily M member 7)
- TSLP (thymic stromal lymphopoietin)
- UCHL1 (ubiquitin C-terminal hydrolase L1)
- UCN2 (urocortin 2)
- VCL (vinculin)
- YAP1 (Yes1 associated transcriptional regulator)
- ZEB1 (zinc finger E-box binding homeobox 1)
- ZEB2 (zinc finger E-box binding homeobox 2)
- ZYX (zyxin)

Set: contractility
